Set: protein localization to synapse
Species: Homo sapiens
Database: Harmonizome dataset GO Biological Process Annotations 2023
Description: Any process in which a protein is transported to, and/or maintained at the synapse, the junction between a nerve fiber of one neuron and another neuron or muscle fiber or glial cell. (Gene Ontology, GO_0035418)
Link: http://amigo.geneontology.org/amigo/term/GO_0035418
Set type: biological process
Association: gene-biological process associations from curated gene annotations
Measurement: association by literature curation

Genes (14):
BSN, DLG4, ILF3, NLGN1, NLGN2, NPHS1, NRXN1, NRXN2, PCLO, SHANK1, STAU1, STAU2, ZDHHC12, ZDHHC15
